Organism: Homo sapiens
Source: miEAA, NPInter mature

microRNAs (2):
hsa-miR-138-2-3p, hsa-miR-155-3p

microRNA set: SRP54
